microRNA set: GCACCAU
Species: Mus musculus
Database: miEAA, miRBase Seed family mature

microRNAs (1):
mmu-miR-767
